GO term: hydroxyacylglutathione hydrolase activity
Species: Canis lupus familiaris
Database: Gene Ontology annotations
Description: Catalysis of the reaction: an S-(2-hydroxyacyl)glutathione + H2O = a 2-hydroxy carboxylate + glutathione + H+.
Identifier: GO:0004416
Parent terms: is a thiolester hydrolase activity
Aspect: molecular function
Evidence codes: IBA biological aspect of ancestor; IEA electronic annotation

Genes annotated directly (3):
- HAGHL (hydroxyacylglutathione hydrolase like): enables, IEA; IBA
- HAGH (hydroxyacylglutathione hydrolase): enables, IEA; IBA
- PNKD (PNKD metallo-beta-lactamase domain containing): enables, IEA
